Disease: morphine dependence
Species: Saccharomyces cerevisiae S288C
Database: Alliance of Genome Resources disease annotations
Description: An opiate dependence that involves the continued use of morphine despite despite problems related to use of the substance.
Identifier: DOID:2560
Synonyms: morphine abuse; morphine addiction
Parent terms: is a opiate dependence
Evidence codes: IEA electronic annotation

Associated genes (3):
- ACB1 (long-chain fatty acid transporter ACB1): marker via orthology, IEA based on Dbi (Rno)
- FUS3 (mitogen-activated serine/threonine-protein kinase FUS3): implicated via orthology, IEA based on Mapk1 (Rno), Mapk3 (Rno)
- KSS1 (mitogen-activated serine/threonine-protein kinase KSS1): implicated via orthology, IEA based on Mapk1 (Rno), Mapk3 (Rno)
